Blood urea nitrogen measurement
Homo sapiens, DisGeNET, all sources

UMLS: C0005845
Class: Laboratory Procedure

Score 0.1 to 0.3 (90):
- ABO (ABO, alpha 1-3-N-acetylgalactosaminyltransferase and alpha 1-3-galactosyltransferase)
- ADH1B (alcohol dehydrogenase 1B (class I), beta polypeptide)
- COL4A2 (collagen type IV alpha 2 chain)
- CPS1 (carbamoyl-phosphate synthase 1)
- DACH1 (dachshund family transcription factor 1)
- PHC2 (polyhomeotic homolog 2)
- MECOM (MDS1 and EVI1 complex locus)
- GBA1LP (glucosylceramidase beta 1 like, pseudogene)
- GIPR (gastric inhibitory polypeptide receptor)
- GNAS (GNAS complex locus)
- HCRTR2 (hypocretin receptor 2)
- IGF1R (insulin like growth factor 1 receptor)
- INSR (insulin receptor)
- MIP (major intrinsic protein of lens fiber)
- MTX1 (metaxin 1)
- NCK1 (NCK adaptor protein 1)
- NFATC1 (nuclear factor of activated T cells 1)
- RAD17 (RAD17 checkpoint clamp loader component)
- RORA (RAR related orphan receptor A)
- ATXN2 (ataxin 2)
- HNF1A (HNF1 homeobox A)
- HNF1B (HNF1 homeobox B)
- TFAP2B (transcription factor AP-2 beta)
- THBS3 (thrombospondin 3)
- PAX8 (paired box 8)
- PSCA (prostate stem cell antigen)
- SLC14A2 (solute carrier family 14 member 2)
- CDC42BPA (CDC42 binding protein kinase alpha)
- PPM1D (protein phosphatase, Mg2+/Mn2+ dependent 1D)
- JRK (Jrk helix-turn-helix protein)
- MRPL33 (mitochondrial ribosomal protein L33)
- GOSR2 (golgi SNAP receptor complex member 2)
- SH2B3 (SH2B adaptor protein 3)
- DLEU1 (deleted in lymphocytic leukemia 1)
- RGS14 (regulator of G protein signaling 14)
- NFAT5 (nuclear factor of activated T cells 5)
- RBPMS (RNA binding protein, mRNA processing factor)
- PRSS23 (serine protease 23)
- FAF1 (Fas associated factor 1)
- R3HDM2 (R3H domain containing 2)
- FAIM2 (Fas apoptotic inhibitory molecule 2)
- SLC35D1 (solute carrier family 35 member D1)
- LARP4B (La ribonucleoprotein 4B)
- CUX2 (cut like homeobox 2)
- TTC33 (tetratricopeptide repeat domain 33)
- CLDN14 (claudin 14)
- SSBP3 (single stranded DNA binding protein 3)
- PITPNC1 (phosphatidylinositol transfer protein cytoplasmic 1)
- SH3YL1 (SH3 and SYLF domain containing 1)
- GRHL1 (grainyhead like transcription factor 1)
- TFCP2L1 (transcription factor CP2 like 1)
- PRKAG2 (protein kinase AMP-activated non-catalytic subunit gamma 2)
- ZRANB1 (zinc finger RANBP2-type containing 1)
- BCAS3 (BCAS3 microtubule associated cell migration factor)
- GON4L (gon-4 like)
- KYAT3 (kynurenine aminotransferase 3)
- SHROOM3 (shroom family member 3)
- RBKS (ribokinase)
- C12orf43 (chromosome 12 open reading frame 43)
- FTO (FTO alpha-ketoglutarate dependent dioxygenase)
- BCL2L14 (BCL2 like 14)
- PLPPR3 (phospholipid phosphatase related 3)
- ADGRV1 (adhesion G protein-coupled receptor V1)
- ARID5B (AT-rich interaction domain 5B)
- PLCD4 (phospholipase C delta 4)
- RSPO3 (R-spondin 3)
- UBASH3B (ubiquitin associated and SH3 domain containing B)
- LEMD1 (LEM domain containing 1)
- PRICKLE1 (prickle planar cell polarity protein 1)
- NRG4 (neuregulin 4)
- AQP4-AS1 (AQP4 antisense RNA 1)
- KLB (klotho beta)
- DGKH (diacylglycerol kinase eta)
- ZBTB7C (zinc finger and BTB domain containing 7C)
- PDILT (protein disulfide isomerase like, testis expressed)
- DLEU7 (deleted in lymphocytic leukemia 7)
- SACK1B (scaffolding CK1 anchoring protein B)
- WDR72 (WD repeat domain 72)
- HECTD4 (HECT domain E3 ubiquitin protein ligase 4)
- CCDC57 (coiled-coil domain containing 57)
- ILDR1 (immunoglobulin like domain containing receptor 1)
- UNCX (UNC homeobox)
- PAX8-AS1 (PAX8 antisense RNA 1)
- LINC02532 (long independently transcribed non-coding RNA 2532)
- LINC00649 (long independently transcribed non-coding RNA 649)
- ADAMTS9-AS2 (ADAMTS9 antisense RNA 2)
- BLACAT1 (BLACAT1 overlapping LEMD1 locus)
- LINC01517 (long independently transcribed non-coding RNA 1517)
- LINC01991 (long independently transcribed non-coding RNA 1991)
- EPS15-AS1 (EPS15 antisense RNA 1)
